Organism: Homo sapiens
Source: Alliance of Genome Resources disease annotations
Evidence codes: IAGP association of genotype and phenotype

Associated genes (1):
- MYO1E (myosin IE): implicated, IAGP

Disease: focal segmental glomerulosclerosis 6
A focal segmental glomerulosclerosis that has material basis in an autosomal recessive mutation of the MYO1E gene on chromosome 15q22.2.
Identifier: DOID:0111131
Synonyms: FSGS6; MYO1E-RELATED CONDITION
Parent terms: is a autosomal recessive disease; is a focal segmental glomerulosclerosis
